# articular cartilage development

Organism: Rattus norvegicus
Source: Gene Ontology annotations
Aspect: biological process
Evidence codes: IBA biological aspect of ancestor; ISO sequence orthology

The process whose specific outcome is the progression of articular cartilage over time, from its formation to the mature structure.

Genes annotated directly (3):
- Enpp1 (ectonucleotide pyrophosphatase/phosphodiesterase 1): involved in, ISO
- Epyc (epiphycan): acts upstream of or within, ISO | involved in, IBA
- Optc (opticin): involved in, IBA

Genes annotated directly: acts upstream of or within, ISO (4):
Bgn, Gusb, Ift80, Pbxip1

Further genes annotated to more specific terms (1):
- Dspp (dentin sialophosphoprotein)

Identifier: GO:0061975
Synonyms: articular cartilage of joint development
Parent terms: is a cartilage development
Child terms with annotated genes: temporomandibular joint articular cartilage development (1)
